Organism: Homo sapiens
Source: miEAA, miRPathDB GO Cellular component mature

microRNAs (3):
hsa-miR-615-3p, hsa-miR-92a-3p, hsa-miR-193b-3p

microRNA set: small nuclear ribonucleoprotein complex
